Organism: Caenorhabditis elegans
Source: Alliance of Genome Resources disease annotations
Evidence codes: IEA electronic annotation

Associated genes (1):
- vab-3 (Paired box protein 6 homolog): implicated via orthology, IEA based on Pax6 (Mmu)

Disease: WAGR syndrome
A chromosomal deletion syndrome that is a nephroblastoma that results in a rare genetic syndrome in which affected children are predisposed to develop Wilms tumor, Aniridia (absence of the colored part of the eye, the iris), genitourinary anomalies, and mental retardation. The condition results from a deletion on chromosome 11 resulting in the loss of several genes. As such, it is one of the best studied examples of a condition caused by loss of neighbouring (contiguous) genes.
Identifier: DOID:14515
Synonyms: 11p partial monosomy syndrome; Chromosome 11p13 Deletion Syndrome; WAGR; WAGR Complex; WAGR complices; WAGR Contiguous Gene Syndrome
Parent terms: is a intellectual disability; is a aniridia; is a nephroblastoma; is a 46, XY Disorders of Sex Development; is a Chromosome 11p Deletion Syndrome; is a Hereditary Neoplastic Syndromes
